Organism: Homo sapiens
Source: Enrichr library Rummagene signatures
Set type: gene sets mined from supplementary tables of open-access papers
Resource: https://rummagene.com/

Labelled up (166):
AARS1, ABCC2, ABLIM3, ACTL7A, ADAMTS5, AFF3, AGAP1, AIFM2, ALDH1L2, ALOXE3, ALPK1, ANKFN1, ANKRD22, ASNS, ATF3, ATF4, ATF5, ATP6V0D2, B4GALNT3, BEST1, BEX1, BEX2, BEX4, CASP4, CASP5,
CBS, CD55, CDK5RAP2, CEBPG, CHAC1, CIART, CLCN7, CLDN1, CLEC2D, CLGN, CMKLR2, CRHBP, CRYM, CSNK2A1, CSNK2A3, CSTA, CTH, DCP1B, DDIT3, DLGAP1, DMGDH, DYNLT2B, DYRK3, E2F7, EDA2R,
EEIG1, EIF4EBP1, ELOVL7, ERBB2, ERICH2, ESRP1, FBXO10, FBXO32, FGF18, FIGNL1, FLCN, FLYWCH1, FNIP2, FOXP2, FRMD7, GCLM, GCNT3, GDF15, GORAB, GPCPD1, GPNMB, GPR84, GRB10, GTPBP2, H1-0,
HDAC9, HECW1, HERPUD1, HKDC1, HMOX1, HOXB9, HSD17B14, HSPBAP1, IARS1, IDH1, IFRD1, IL1A, IL20RB, IL31RA, IL36B, KCP, LACTB2, LCN2, LRRC49, LTF, LURAP1L, MLXIPL, MOCOS, MSC, MUC6,
MXD1, NARS1, NGF, NIBAN1, NUPR1, OSER1, OSGIN1, PABPC1L, PAPPA2, PDCD5, PKD1L2, PLLP, PPP1R15A, PRKAB2, PSAT1, PTX3, RAB38, RALA, RNF185, RNF187, RPS6KA2, RTL9, RUBCNL, RXFP2, SESN2,
SGTB, SH3BGR, SLC1A4, SLC22A15, SLC25A27, SLC38A1, SLC3A2, SLC6A9, SLC7A11, SLC7A5, SLCO2B1, SLIT3, SMYD3, SPINK1, SPRR2A, SPRR2B, SPRR2D, SPRR2E, SPRR2F, SPRR2G, SPX, SRGAP1, SRXN1, STC2, STK32A,
SUN3, TCEA1, TM4SF19, TMEM255B, TNFSF8, TRIB3, TRIM25, TTC29, TUBE1, TUFT1, TXNRD1, UNC5B, VAC14, VEPH1, WARS1, YARS1

Gene set: PMC7500592-pone.0239551.s001.xlsx-F48 up-DEG F48 Up-Regulated
Study: PMC7500592
